Relations of Homo sapiens SLC41A2 in MSigDB transcription factor motif sets, through Pathway Commons

SLC41A2 has its expression controlled by HNF4A; NFE2L1; PITX2.